MSH2
Homo sapiens, Harmonizome dataset MSigDB Cancer Gene Co-expression Modules

mutS homolog 2. This locus is frequently mutated in hereditary nonpolyposis colon cancer (HNPCC). When cloned, it was discovered to be a human homolog of the E. coli mismatch repair gene mutS, consistent with the characteristic alterations in microsatellite sequences (RER+ phenotype) found in HNPCC. Two transcript variants encoding different isoforms have been found for this gene. [provided by RefSeq, Apr 2012] (NCBI Entrez Gene Database, 4436)

Link: http://www.broadinstitute.org/gsea/msigdb/cards/MORF_MSH2
Set type: co-expressed gene
Association: gene-gene associations by co-expression of genes across collections of microarray samples
Measurement: gene expression by microarray or RNA-seq

Genes (82):
SART3, PARG, SERBP1, RFC4, DDX39A, MCM2, NAE1, ILF2, SRSF1, SPCS2, NUDC, BAZ1B, CLNS1A, MRPS18B, EIF2B4, HNRNPU, UNG, ICE1, ZZZ3, POLR2I, U2SURP, SUPT16H, PCLAF, HNRNPA2B1, MCM7,
KHDRBS1, PSMB2, MSH6, POP5, RANBP1, FEN1, SMC4, BUB3, LRPPRC, GTF2H1, TCERG1, PRPSAP1, PCNA, NASP, DEK, GPN1, DKC1, CCT5, GINS1, ITGB3BP, SOD1, SUCLA2, NDC80, RUVBL2, CHAF1A,
USP1, G3BP1, METAP1, IARS1, RRM1, MLH1, SNRPD1, LIG1, HNRNPAB, TOP2A, RPA1, RAD51AP1, XPO1, SSBP1, MCM3, MSH2, SNRNP200, FANCI, HAT1, HDAC2, COPS5, AIMP2, RAD21, MCM6, SSRP1,
ACTL6A, SET, NUP188, TRRAP, ALG8, ATP5PF, SMC1A
